# Mitochondrial myopathy with lactic acidosis

Organism: Homo sapiens
Source: Enrichr library Rare Diseases GeneRIF Gene Lists
Set type: genes associated with a disease
Resource: https://www.ncbi.nlm.nih.gov/gene/about-generif

Genes (50):
- AGK (acylglycerol kinase)
- C1QBP (complement C1q binding protein)
- CALB1 (calbindin 1)
- COQ4 (coenzyme Q4)
- FBXL4 (F-box and leucine rich repeat protein 4)
- FGF21 (fibroblast growth factor 21)
- GFER (growth factor, augmenter of liver regeneration)
- GFM1 (G elongation factor mitochondrial 1)
- GFM2 (GTP dependent ribosome recycling factor mitochondrial GFM2)
- HADHA (hydroxyacyl-CoA dehydrogenase trifunctional multienzyme complex subunit alpha)
- HMGCS2 (3-hydroxy-3-methylglutaryl-CoA synthase 2)
- ISCU (iron-sulfur cluster assembly enzyme)
- LARS2 (leucyl-tRNA synthetase 2, mitochondrial)
- LYRM7 (LYR motif containing 7)
- MRM2 (mitochondrial rRNA methyltransferase 2)
- MT-ATP6 (mitochondrially encoded ATP synthase 6)
- MT-ATP8 (mitochondrially encoded ATP synthase 8)
- MT-CO2 (mitochondrially encoded cytochrome c oxidase II)
- MT-CO3 (mitochondrially encoded cytochrome c oxidase III)
- MT-CYB (mitochondrially encoded cytochrome b)
- MT-ND1 (mitochondrially encoded NADH dehydrogenase 1)
- MT-ND3 (mitochondrially encoded NADH dehydrogenase 3)
- MT-ND4 (mitochondrially encoded NADH dehydrogenase 4)
- MT-ND5 (mitochondrially encoded NADH dehydrogenase 5)
- MT-TA (mitochondrially encoded tRNA alanine)
- MT-TK (mitochondrially encoded tRNA lysine)
- MT-TL1 (mitochondrially encoded tRNA leucine 1 (UUA/G))
- MT-TS1 (mitochondrially encoded tRNA serine 1 (UCN))
- MT-TV (mitochondrially encoded tRNA valine)
- MTHFR (methylenetetrahydrofolate reductase)
- NDUFV3 (NADH:ubiquinone oxidoreductase subunit V3)
- OPA1 (OPA1 mitochondrial dynamin like GTPase)
- P2RX2 (purinergic receptor P2X 2)
- POLG (DNA polymerase gamma, catalytic subunit)
- PPARGC1A (PPARG coactivator 1 alpha)
- PRKN (parkin RBR E3 ubiquitin protein ligase)
- PUS1 (pseudouridine synthase 1)
- RMND1 (required for meiotic nuclear division 1 homolog)
- SCO2 (synthesis of cytochrome C oxidase 2)
- SDHB (succinate dehydrogenase complex iron sulfur subunit B)
- SLC25A4 (solute carrier family 25 member 4)
- SUCLA2 (succinate-CoA ligase ADP-forming subunit beta)
- SUCLG1 (succinate-CoA ligase GDP/ADP-forming subunit alpha)
- TAFAZZIN (tafazzin, phospholipid-lysophospholipid transacylase)
- TIMM22 (translocase of inner mitochondrial membrane 22)
- TMEM70 (transmembrane protein 70)
- TRMU (tRNA mitochondrial 2-thiouridylase)
- TUFM (Tu translation elongation factor, mitochondrial)
- WARS2 (tryptophanyl tRNA synthetase 2, mitochondrial)
- YARS2 (tyrosyl-tRNA synthetase 2)
